Relations of Homo sapiens GALNT14 in MSigDB transcription factor motif sets, through Pathway Commons

GALNT14 has its expression controlled by GTF3A; MIF; RFX1; SP1; TCF3.